Set: GOMF_ACTIVIN_RECEPTOR_ACTIVITY_TYPE_I
Species: Mus musculus
Database: MSigDB 2026.2.Mm, GO molecular function
Description: activin receptor activity, type I
Exact source: GO:0016361

Members (7):
Acvr1, Acvr1b, Acvr1c, Acvr2a, Acvrl1, Tgfbr1, Tgfbr2
